microRNA set: hsa circ 0057576
Species: Homo sapiens
Database: miEAA, NPInter mature

microRNAs (1):
- hsa-miR-130a-3p
